PMC2263127-pone.0001816.s001.xls-Myc Down Bild-Symbol
Homo sapiens, Enrichr library Rummagene signatures

Study: PMC2263127
Set type: gene sets mined from supplementary tables of open-access papers
Resource: https://rummagene.com/

Labelled down (1244):
HIVEP3 TPST1 TIPARP SEMA4F MED15 DYNC1H1 FER SLC38A2 APH1B LDLR NCOA3 DIAPH1 CLK4 FOXP1 IL1R2 AGPAT4 AURKB SPATS2L COPA SPTAN1 SMPD1 FGF11 CLCN6 EEA1 MYD88
HERC6 AP1G1 CPEB4 RAB33B FAM219B CHD9 TNFAIP2 MELTF CHD2 CENATAC XRCC3 MLLT11 CALM1 ARHGAP12 EPPK1 ID1 MBNL2 RASSF6 HRH1 KLF7 TSPYL2 VWA5A JMJD6 SMIM8 DERL3
FBXL12 ITCH MAP3K20 CRISPLD2 KLHL12 BNIPL SYNE3 ERCC1 PHKG2 ABTB1 CAPN2 WDR37 KRT86 CGGBP1 MYO1E CCNG2 HYI STARD4 SERPINB1 IGF2BP2 SUN2 TEP1 PIGQ CORO1B TRIM47
LRRC49 POGZ PLXNB2 NEDD9 PTPRE STYK1 SPEG PRKD2 VPS13D STK38 SERPINB8 XDH COL5A1 TRAM2 RNF24 XPNPEP1 TGFB1I1 JARID2 MALT1 MACF1 RASA2 APOBEC3D TBC1D10A PHLDA1 HEATR1
NECTIN2 TBC1D10C SLC26A6 CTNND1 SYNJ2 DUSP4 DDR1 PASK TLK2 HELZ2 VEZF1 RSRP1 RBM39 PRDM10 CX3CL1 SMOC1 USP24 ZFYVE1 ITGB1 L3MBTL1 ZNF219 MBOAT2 KIF1B TRIM11 FLOT1
PIEZO1 CIB2 ETV5 SHC1 TRIP10 COL5A3 WDR91 SAP30L RAB4B STARD13 COL4A5 PCDH7 FNDC3B CDK2 NPHP3 TMEM185A YPEL3 PACSIN2 SBNO2 RTL8B ABCC3 COL7A1 HMCES TJP2 SRC
COBLL1 MRGPRX3 OSBPL8 CGNL1 ACADVL TGFBR2 SEMA5A SYTL2 KCNN4 FLII FRMD5 TENM2 ODF2L COL4A2 TEAD3 TNFRSF25 NIT1 SLC25A37 WDR48 HLA-DRB4 EMP1 KLK7 PPFIBP1 KIF2C EHF
TSPAN1 STK17B ASPM VASN CFB ANXA8L1 POC1B NAB1 UBA1 KIF13B NAGK SMAD3 PRICKLE1 SMURF1 NEDD4 SYNRG ARHGAP19 MYH10 PKP1 DNAJB2 ARHGAP18 TNC IKBKE HYCC1 NPC1
ACSL3 CLDN8 RBM5 SLC44A5 MPPED1 ZC3H12A H4C8 EWSR1 DSC2 MRC2 EPS8L1 ZMYM6 RAPGEF2 EPS8L2 IRS1 AIG1 MYORG ADTRP TRIB2 CDC14C CRIM1 ISCA2 ULBP3 ESYT1 ANKHD1-EIF4EBP3
PEAR1 ZNF324 NRBP2 MAMDC2 TSHZ3 SCEL CD47 RIOK3 RAB5B PLEKHG5 BHLHE40 MCL1 TCP11L1 WDFY1 TBX3 TRIM56 CALCOCO1 SEC14L1 CYTH2 SLC8B1 NOL4L REC8 KIF14 ITGA5 CDC42SE1
ACAT2 TNIP1 NUP210 GALE ARHGAP32 CARD10 DCAF8 TUBB6 KRT75 TNS4 REL MAP3K3 RAB43 RAP1GDS1 ELL2 LZTS2 SMTN ERBB2 BRAF IGSF3 PLXNB1 COL18A1 CORO1A MST1R PABPN1
CAST SDR16C5 PPL DUSP6 ANXA2P2 PCLO UVSSA PRKAR1A RALB FBLIM1 DUOX1 SLC4A3 FN1 ARHGEF10 SLC25A29 H4C5 SERPINB4 LIF PBXIP1 ESPL1 GSN CFLAR SF3B1 NEDD4L DUSP8
YTHDC1 APBB3 NRDC PIK3CD CEP170B LMTK3 IL1B H4C13 GARRE1 NCOR1 GNA15 H4C6 GPR153 PRPSAP1 COX6A1 TLR2 CNN3 ITGB5 TUT7 PDE4DIP TAPBP DNAAF9 MYL6 DSG3 FLNB
CMTM3 CANT1 TOM1L2 MLPH MRGPRX2 ZBTB4 ITGB4 CTNNA1 ROCK2 OSBPL3 EHD1 MYADM PROSER2 TFE3 MMP24 DAAM1 TTYH3 DOCK9 IFNE PHF21A LAMB3 ZNF655 GSTT2 SAMD8 AFF4
ING4 PLXNA3 GAS2L1 NOTCH2 MORF4L2 NFKBID AFAP1L2 TAB3 MEAK7 AMMECR1 DAB2IP SLC20A1 THBS1 CDH3 PLA2R1 ADORA2A FRMD6 ANKRD12 RIT1 IGSF8 PLEC ITGA3 ZDHHC3 KDELR3 EFHC1
CDC25B COL12A1 WWTR1 DGCR2 NECAP2 GNAS S100A8 H4C14 MYO10 IL18 SPOCD1 CCDC50 LRP10 MGST3 PTGS1 TRAF3IP3 AGO4 CAP2 UGCG DHTKD1 CCDC120 INPPL1 H4C16 SVIL PPP2R3A
CHFR FBN1 NFKBIZ TEAD1 LYST ARNT PPP1R2B SREBF2 ELAPOR2 CACNB3 CAND1 GTSE1 BMAL1 GLG1 LCAT HSD3B7 VASP CCND3 ARHGEF5 RTL8C KIFC3 DDX5 PCK2 CNTN1 RBFOX2
SOX13 MAPK14 HIPK2 KLF12 CD82 ABHD3 AJUBA APOBEC3G EPB41L5 PHF11 ZNF449 SLC44A2 NKTR SAV1 MSL3 BAIAP2L1 CSRNP1 BMPR2 APOBEC3B PCNT RAP1A RASA1 ANXA1 SKIL SPAG11A
SERTAD3 MAPK1 IRF7 TINF2 MAN1A1 FRYL MT1X MOB3C MALL H4C9 ANO6 MYO9B VCL RELB NOTCH3 PIGZ CHST15 CISH GSTT2B CDH1 PPP1R12A SYNE2 SDCBP2 DAB2 STRCP1
MPRIP KSR1 MED13L SREBF1 LMO7 TPM4 MTHFR CD44 LLGL2 AFF1 CREB1 HMGA2 GSDME OGA FBN2 YWHAZ PNISR MAOA PPP1R2 UGP2 CABP5 SLC16A3 CLCA4 S100A10 OSGIN2
DST NDEL1 COL5A2 CDCA3 CNOT3 GSK3B COG3 RNF144B PPP2R5B TRIM38 HMGCS1 ALS2CL ST3GAL5 NFKB2 NRG1 SERPINB3 SPPL2B DSP TPP1 PLEKHG1 CNKSR1 MYH9 TUBA1A SHISAL1 RIGI
EFNB3 S100A3 MYO1B LTBP2 PTBP3 COL6A1 TUBB3 GTPBP2 LRRC42 SH3TC1 LTBP3 CDC42 ERC1 OBSCN SERPINB5 HIP1R MAGED2 LTBP1 HMG20B TACSTD2 H4C2 PTHLH LAMA5 BMAL2 KRT6B
S100A2 LRRFIP1 MCTP2 GRAMD2A CDCA8 TMEM40 MLX FAM168A PCDHB9 NICN1 CLSTN1 EPHA1 DKK1 KATNBL1 BHLHA15 CMIP NPAS2 HTATIP2 TMEM43 ZNF710 RBM4B HBEGF PLAT PLEKHG3 MAF
LGALSL ASAP2 KMT2A DNER AASS ANXA8 MKLN1 MMD SIN3B CERT1 GBP1 CEP170 RRAS DLGAP1 SAT1 COL4A6 PTPRF SLC37A2 ITSN1 PAFAH1B1 SRGAP2 ULBP2 APOBEC3F SPTBN1 NPEPPS
KIF3C RAC2 UTRN GALNT10 ERBB3 SLC6A14 PC CTNNB1 DUSP18 MEF2A H4C1 GABRE SDCBP SPP2 SEC24D SREK1 MICAL2 AFDN DUSP5 DLG1 BNIP3L DLG5 RANBP2 EGFR COTL1
KCNK6 H4C11 MYO6 IL1RN HMGB3 ARPC5 CDC14B GBP3 GRHL1 BIRC3 STK10 MICAL1 KDM5B SP110 GJB3 AHNAK SETBP1 ACTR1A ACOT9 HMGA1 DENND2C SOX9 BCAR3 SLC5A1 AKAP13
PYROXD2 APOL6 SPRY4 MMP14 IRF9 SULT1E1 NHSL3 FGFR1 KRT6A NSD2 TMPRSS11E C1RL GALR3 HIP1 SMARCA1 STRC RP2 OSBP2 PITPNM3 HM13 WDR73 ELMO3 PIAS3 BCL2L1 ICAM1
ANKRD13D LANCL1 TAB2 SPTBN5 ANGPTL4 CDH24 CPD KDM3A BHLHE41 GPRC5A WTAP CAPRIN2 NF1 DHRS1 EPHA2 SPRR1A DMTF1 LAMC2 SEMA6A SETX EPB41L4B TP53INP1 SEMA4B PLEKHG2 TRPC4AP
SDHA SERPINB13 RUFY2 CXCL1 USP11 CSTF3 CTTN PLIN3 USP54 FCHSD1 RUBCN ZNF236 XAF1 NDE1 YAP1 ARAP1 CCDC186 PNRC1 ULBP1 GAB1 LAMB2 JMJD7-PLA2G4B LDLRAP1 CKS1B NTF4
KRT6C RNF207 LENG8 MYOF DOCK6 KANK2 JAK1 SGSM2 NRAS H4C12 LOXL2 DUSP16 ACSS2 PLK2 ABCA12 MAPK8IP3 IL4R ZC2HC1A BRD4 ZNF652 P4HA2 ATOSB RHBDL2 LRRC8A ADGRF1
RTN3 AKR1C1 CXCL2 ALDH1A3 CYLD SFXN3 IGF2R DONSON PCDHB10 EFEMP2 BBS2 SPAG11B CGN SERPINB2 CORO6 ANXA2 RRBP1 TRPM4 TROAP PAN2 PHF1 FICD SGPP2 ATL1 SDC1
NET1 PLXNA2 IQGAP3 PYGO2 SEC23A TP63 COL8A2 ADAM8 HGSNAT PROM2 ARPC4 SLC16A5 LASP1 FNDC4 ATXN1 ANO1 MSANTD3 PPARD JUP TNFAIP1 ARID4B S100PBP SSH3 GABBR1 KLC4
CYP1A2 ETV6 PJA2 PHKB ABCA5 EPHB3 UBE2H LYPD3 DGKA BAIAP2 ALOX15B RNF19B PAQR6 ATF2 SOD2 CALM2 MIEF2 MMP28 ITGA2 EZR PYGB IL6 CLASP1 CD9 ZNF324B
JAZF1 ABI1 PLD1 NUMB FNBP1 AGRN SOS2 PRRX1 TOX4 RUNX1 SH3TC2 PDZD2 WDFY3 MOV10 DRC4 INAVA CLMN RGS12 IRF6 AKR1C2 EREG AP2A1 CC2D1B STX2 FYN
MAP1B H4C4 WASF2 SUSD2 RAPH1 CACNG4 CALD1 AHNAK2 ADGRF4 PDP1 APOBEC3H HLA-DRB1 OGDH RAB8B RB1 STARD5 TYK2 GGNBP2 VAV2 RASAL2 TIMP1 PDGFB PGAP6 TMCC3 LMNA
ANKMY2 ARHGEF28 VAMP1 RNF19A GTF2IRD1 PDLIM7 SPTB LAMA3 SLC22A23 DOK4 MN1 SEMA4C MVP HGS HEXIM2 RTL8A IRF5 RFFL ABCA7 CC2D1A PHTF1 BMP1 NLRP1 IRF1 MTMR3
FGFR3 TTN SPRR1B SESN2 CXCL3 ITGB6 RNF217 NLRX1 RIC8A WNT5B DPYSL2 MYO1C EZH1 RALGPS2 RUFY3 NFKBIA PSPC1 PHLDB2 PDE4B SLCO3A1 ARHGEF7 TPM1 ANO10 MT2A ARHGAP23
CLIC3 SSH1 CPT1B MBD4 NFAT5 GRB10 TMEM190 PARP4 LIPG KHNYN KREMEN1 SCNN1A MATN2 NRM BDKRB2 KMT2C ANKHD1 SMURF2 CTDSP2 CD109 DDAH2 ATP2B4 RGL2 INTS6L KLF3
HAP1 NCOA2 REST DLGAP4 BIK ATP6V0A1 TGM2 PRMT2 FGFBP1 LPAR5 PBX4 PARVA ATAD2 NID2 GAREM1 DELE1 TNFAIP3 SRCAP TMEM63A FANCI DUSP22 INO80C ATP5IF1 ENTPD7 FGD6
CHEK1 GNRH1 ANGPTL6 CDH11 HFE MAP3K6 ATP11B ERRFI1 RBMS1 AURKA TGM1 NRP1 ETS1 PPP4R1 ARID1B CEP55 STON2 AKR1C3 KIAA1217 ROBO3 H4C3 S100A9 KLF5 IL17RA APLP2
ZMYM5 RAB3B HP1BP3 RIMKLB DDX17 TM4SF1 PPP1R2P1 FKBP1B BEND7 BCO2 FBRS HLA-DRB5 TLR1 MAST4 ABL2 ZBTB38 ENC1 NBEAL1 MINDY2 PLEKHA2 SEC22C IDS PANK3 APEH SEC31B
TRIOBP CAVIN3 IQGAP1 PLAUR PRMT8 LRRFIP2 GJB5 FADS3 USP35 SLITRK6 ABAT ZNF641 ZSWIM6 FAM107B NUMA1 ARID4A ADD1 NGFR NAV1 SLC67A1 EXOC6B TSPAN31 LGALS1 ZC3H11A ANPEP
VPS13B KCTD7 H4C15 TP53INP2 ZMYND8 HERC3 HOMER3 ADAP1 PTPRM MYO18A SLC12A6 FGD4 SERPINE1 PTPN3 RWDD2A LYN HLA-DRB3 AMOTL1 DAPP1 GCH1 SEC24C B4GALT1 TBC1D25 CDK3 PPP1R18
ITPR3 RHOBTB2 SLX4 MMP1 STXBP5 KLF6 KAT2B VMP1 AMT ILK RNF38 TMEM132A SORL1 MAPK7 TFCP2L1 TRAF6 TRA2A SCARA3 DYNC1LI2 ARHGEF2 TUBA1B ABCD3 COL13A1 RNF213 KRAS
MMP3 HAPSTR1 HIVEP2 SLC2A6 IL1A MKNK1 CTSK WDR1 RRM2 CELSR2 ZNF592 HEG1 KLF8 FOXM1 KLC1 ZC3H11B MICALL2 FMNL2 SP1 CPN2 TPCN2 VDR COL6A3 MUC1 PLA2G4B
SEC14L2 GOLGA2 SLC7A8 DEPP1 EGF MFN1 WDFY2 CAB39 SRSF5 BAZ2A PCDHGC3 STAT2 HS3ST2 GNE CCNL1 STEAP4 MKI67 GRB7 SGSM3 ZCCHC24 IFT27 TK1 SQOR EHBP1L1 SLC2A1
STK24 SESTD1 PRKAG2 CYTH1 TFAP2A GBP2 CCDC191 LSS HS3ST1 GDPD5 SLC11A1 TIA1 LUZP1 MFAP2 CELSR1 KDM1A RHBDF1 COL4A1 NAPRT AKAP12 TCF7L2 LIX1L CLCA2 PTPN12 RASSF4
NUAK2 CUL7 PDCD6 FLYWCH1 FAXDC2 RCAN3 PPP1R13L OPTN PPM1L ACKR3 TMC6 TUBB2A WASHC4 USP34 CCNF PLAU SEMA3C PFKFB4 COL1A1 NDRG1 UPP1 RASSF7 PTPN21 ADD3 DIP2A
DOCK7 HAPLN3 TACC3 ALCAM LGALS3 KIDINS220 TPBG KLK10 AKR1C4 STMN3 PMM1 MMP9 SENP7 OPLAH ARTN WSB1 ELK3 GDI1 RNASE4 SPTLC2 LRP1 ELF1 ACOX1 CUL4B RPRD1A
MTMR11 FST CSRNP2 TFAP2C TRIO MAGI3 FANCD2 ETHE1 ITGA6 ZSWIM8 TCIRG1 PTPN1 UBAP1 CBL SYNC CENPE GCLC RBMS2 IFFO1
